Organism: Homo sapiens
Source: Harmonizome dataset HMDB Metabolites of Enzymes
Set type: metabolite
Association: protein-metabolite associations by manual literature curation
Measurement: association by literature curation

Genes (34):
APOA1, APOA4, APOA5, APOB, APOC3, APOE, CD36, CEL, CES1, CETP, CPT1A, CPT1B, CPT2, DGAT1, DGAT2, LIPA, LIPC, LIPE, LIPF, LIPG, LPL, MGLL, MOGAT1, MOGAT2, MOGAT3,
MTTP, P4HB, PLB1, PNLIP, PNLIPRP1, PNLIPRP2, PNPLA3, PNPLA4, SLC27A1

Gene list: TG(22:2(13Z,16Z)/18:2(9Z,12Z)/22:5(4Z,7Z,10Z,13Z,16Z))
Link: http://www.hmdb.ca/metabolites/HMDB54493
